Relations of Homo sapiens SYNE1 in MSigDB transcription factor motif sets, through Pathway Commons

SYNE1 has its expression controlled by CRX; GATA1; LMO2; MAZ; MEF2A; MYOD1; RORA; RUNX2; SP1; STAT1; TCF3.